Regulator: RNF14 (ring finger protein 14)
Species: Homo sapiens
Database: RegNetwork

Targets (7):
- NR3C1 (nuclear receptor subfamily 3 group C member 1)
- ESR1 (estrogen receptor 1)
- CCND1 (cyclin D1)
- NCOA4 (nuclear receptor coactivator 4)
- UBE2E1 (ubiquitin conjugating enzyme E2 E1)
- TENT5A (terminal nucleotidyltransferase 5A)
- AR (androgen receptor)
